Gene set: il24
Organism: Homo sapiens
Source: Harmonizome dataset GeneRIF Biological Term Annotations
Set type: biological term
Association: gene-biological term associations from literature-supported statements describing functions of genes
Measurement: association by literature curation
Interacting selectively and non-covalently with the interleukin-24 receptor. (Gene Ontology, GO_0045520)

Genes (18):
MIR203A, STAT1, MAPK14, IL24, IFNG, APAF1, IL6, MGMT, IL22, JAK1, MMP7, IL20, HRAS, IL19, AKT1, IL10, CCL2, TNF
